Transcription factor: Rest (RE1-silencing transcription factor)
Species: Rattus norvegicus
Database: UniBind robust binding sites
Method: ChIP-seq peaks with a well-placed motif match, within 1000 bases of a transcription start site

Genes with a site, most supported first (224):
Rtn2, Npas4, Fbll1, Glra1, ENSRNOG00000053176, Nefm, Nrsn1, Scgn, ENSRNOG00000049802, Cartpt, Hcn3, Lhfpl5, Grin1, Lhx3, Chrm4, Chgb, Xkr7, Hrh3, Iqsec3, Ucn, Syndig1l, Tph2, Scrt1, Drd2, Celf6,
Nms, ENSRNOG00000053805, L1cam, Oprm1, Gabrb3, Ap3b2, Hs3st2, Slc5a11, ENSRNOG00000057228, Mir212, Mir132, Sez6, Kcnh4, Rundc3a, Rph3a, Srrm4, Syt14, Trpc7, Rxfp3, Marchf11, Cacna1b, Barhl1, Bdnf, Stmn3, Gpr19,
Epha10, Nppb, Gabrd, Kcnk12, Pomc, Trim9, Chga, Diras1, LOC120093981, Scamp5, Celsr3, Grm1, Ttc9b, Slc6a5, Slc17a6, Gabrg2, Tha1, Sst, Lrit2, Atp6v1b2, Trim67, Crh, Gria2, Chrnb2, Phyhipl,
ENSRNOG00000006591, Mmp24, Gdap1l1, Slc12a5, Mir124-3, Htr5a, Calb1, Ntsr2, Slc39a3, Mapk8ip2, Krt86, Bsx, Ankrd34c, Mir7b, Cnga3, Vwc2l, Resp18, Dner, Mir5126, Vip, Gucy2d, Sez6l2, Asphd1, Nps, Prlhr,
Tsr3, Gnptg, Acsl6, Kcnh6, Myl6l2, ENSRNOG00000001378, Svop, ENSRNOG00000032206, Syt4, Fstl5, ENSRNOG00000030677, Gpr6, Plch2, Tmem179, ENSRNOG00000031770, Mapk11, Scn3b, Cplx3, Unc80, Nyap2, ENSRNOG00000051332, Cacng3, Gpr26, Tcerg1l, Sec14l5,
ENSRNOG00000052661, ENSRNOG00000059134, Cntnap5c, Ctbp1, Slitrk1, Nrg1, Pgbd5, Trpm2, ENSRNOG00000013895, Pcsk2, Scrt2, ENSRNOG00000049423, Pclo, LOC120102731, Clvs1, Or2k2, C5h1orf94, Nabp2, Lrrc24, Ddx25, Grm2, Kcnh8, Chpf, Tmem198, Scg2,
Lrp11, Mtcl3, Tppp, ENSRNOG00000061518, Tcp10b, U1, Haus5, Lrp3, Pde2a, Ric3, Eif3c, LOC120100182, Tigd3, Pdzd7, Psd, Rpl26, Gps2, Gabarap, Sarm1, ENSRNOG00000020415, ENSRNOG00000051024, Actl6b, Srrm3, P2rx7, Bicdl1,
Tatdn3, Ccng2, Noa1, Polr2b, Grb10, Carmil3, Dennd6a, Thap1, Cplx2, Prl8a7, Actn2, Gpr158, Eif4ebp3, Ist1, ENSRNOG00000055067, Pex5l, ENSRNOG00000056799, Tysnd1, ENSRNOG00000059255, U3l5, Kcnt1, Madd, ENSRNOG00000005209, Disp2, Lamp5,
Zfp335, Kcnb1, Zfp512b, Cdk5, Tmem121b, Asph, ENSRNOG00000057067, ENSRNOG00000007754, Akap5, Ptprn2, Apba3, ENSRNOG00000005114, Nell2, Troap, Gucy1a2, Elavl3, Chrna3, Scg3, Slc35g2, Cnot11, Adcyap1, Syn1, Ogt, Bex2
